Phenotype: abnormal female germ cell physiology
Species: Mus musculus
Database: Mouse Genome Informatics, Mammalian Phenotype annotations of single-gene genotypes
Description: any functional anomaly female germ cells whether they are undifferentiated or fully differentiated
Identifier: MP:0020364
Parent terms: is a abnormal female reproductive system physiology; is a abnormal germ cell physiology
Child terms with annotated genes: abnormal female germ cell apoptosis (6)

Genes whose perturbation gives this phenotype (1):
- Kpna7 (karyopherin subunit alpha 7): Kpna7<tm1.1Sgao>/Kpna7<tm1.1Sgao> PMID:20699224

Further genes annotated to more specific terms (6):
Morc2b Figla Zc3hc1 Spo11 Ankrd31 Tet1
